# hypertrophic cardiomyopathy 20

Organism: Xenopus tropicalis
Source: Alliance of Genome Resources disease annotations
Evidence codes: IEA electronic annotation

A familial hypertrophic cardiomyopathy that has material basis in heterozygous mutation in the NEXN gene on chromosome 1p31.1.

Associated genes (1):
- nexn (nexilin F-actin binding protein): implicated via orthology, IEA based on NEXN (Hsa), Nexn (Mmu)

Identifier: DOID:0110326
Synonyms: cardiomyopathy familial hypertrophic 20; CMH20
Parent terms: is a familial hypertrophic cardiomyopathy
